Organism: Caenorhabditis elegans
Source: WormBase anatomy annotations

Genes expressed here (1):
- lin-29 (C2H2-type domain-containing protein;Zinc finger transcription factor lin-29): WBPaper00003403

Structure: B.alappd
post-embryonic cell of pedigree B.alappd
Identifier: WBbt:0007053
Parent terms: is a apoptotic cell; is a post-embryonic cell
